Structure: foot joint primordium
Species: Mus musculus
Database: Alliance of Genome Resources curated wild-type expression
Identifier: EMAPA:38064
Parent terms: is a hindlimb joint primordium; part of foot mesenchyme
Aspect: anatomical structure

Genes expressed here (1):
- Robo1 (roundabout guidance receptor 1): (TS21, RNA in situ) PMID:33347679
